Tipranavir
Homo sapiens, DSigDB

Evidence: text mining of abstracts

Genes named with it (4):
- CCR5 (C-C motif chemokine receptor 5): PMID 21888444, 22007990, 20731472, 22107456, 23995753
- CD4 (CD4 molecule): PMID 18781283, 21851330, 20860529, 23593314, 22326511, 21138833
- CYP2C8 (cytochrome P450 family 2 subfamily C member 8): PMID 20169036, 20169036, 20147896, 20147896, 20147896, 20147896
- HLP (hyperkeratosis lenticularis perstans): PMID 20103582, 20206566, 21438849, 19931478, 21682753, 21682753
